Organism: Danio rerio
Source: Alliance of Genome Resources disease annotations
Evidence codes: IEA electronic annotation

Associated genes (1):
- prorp (protein only RNase P catalytic subunit): implicated via orthology, IEA based on PRORP (Hsa)

Disease: combined oxidative phosphorylation deficiency 54
A combined oxidative phosphorylation deficiency that has material basis in homozygous or compound heterozygous mutation in the PRORP gene on chromosome 14q13.
Identifier: DOID:0070427
Synonyms: COXPD54; PRORP-RELATED CONDITION
Parent terms: is a autosomal recessive disease; is a combined oxidative phosphorylation deficiency
